Melanoma A-375 BTO:0002806 5hrs 25cm
Homo sapiens, Enrichr library ProteomicsDB 2020

Set type: proteins with high abundance in a cell line or tissue by mass spectrometry
Resource: https://www.proteomicsdb.org/

Genes (176):
ACTB, ACTG1, ACY1, ADAT1, AHDC1, AKT3, ALDH1A3, AMACR, AMOTL1, APBB1, ARHGAP35, ARHGAP39, ASB9, ATOX1, ATP5MF, BANF1, BARD1, BCOR, C1QBP, CABP7, CAPN5, CAPS, CASZ1, CBFA2T2, CBX8,
CDC37, CDC42EP3, CDK2AP1, CNIH4, COL4A2, COX17, CSPP1, CUL7, DCPS, DDX59, DNAJC6, EIF4EBP1, EPC1, ERO1B, EVI5, FAAP100, FAM168A, FARP1, FBXO11, FCER1G, FMNL3, FOXJ3, GEMIN7, GNAS, GNG12,
GSK3B, GTF2IRD1, H1-0, H1-2, H2AC21, HDGF, HMGA1, HMGA2, HNRNPK, HPCAL1, HSBP1, IL13RA2, INPP5F, ITGB8, KDM6A, KHDRBS1, KIAA1217, LARP6, LATS1, LMNA, LMTK2, LOXL4, LSM5, LYST, MAGEA4,
MANBAL, MANSC1, MANSC4, MAPK1IP1L, MELTF, MOCOS, MPI, MRPL12, MT2A, MTAP, NAB2, NDEL1, NDUFAB1, NES, NFYA, NHSL1, NKAP, PABPN1, PACSIN3, PAFAH1B2, PDE1C, PDGFRB, PHC2, PHF12, PHF21A,
PJA2, PLOD3, PLP2, PLXNA2, POFUT1, POLI, POMGNT1, PRKCSH, PRKD1, PRPF19, PSAP, PXN, PYGB, QDPR, RBMX, REST, RGL2, RPLP0, RPLP1, RPLP2, RPS27, RUVBL2, S100A1, S100A13, S100A6,
SEC61G, SELENOI, SENP6, SERBP1, SERPINA3, SH3PXD2A, SHROOM3, SIK2, SLC20A1, SLC26A2, SLC4A7, SMUG1, SNX14, SNX21, SOD3, SOX10, SPATS2L, SPICE1, SPRY4, SREBF2, STARD13, STRA6, SUFU, SYNM, TBL1X,
TBP, TBX3, TCF12, THADA, TNRC18, TNRC6C, TOMM6, TOMM7, TOR1AIP2, TPCN1, TRERF1, TSC22D1, TTC21B, UBXN6, USP40, VAT1L, VIM, VPS37B, WDTC1, WNK4, WWTR1, YIF1B, YIPF2, ZBTB2, ZHX3,
ZNF316
